Organism: Homo sapiens
Source: miEAA, GO Annotations indirect mature

microRNAs (367):
hsa-miR-106b-5p, hsa-miR-1207-3p, hsa-miR-1277-5p, hsa-miR-3929, hsa-miR-1208, hsa-miR-548j-3p, hsa-miR-128-1-5p, hsa-miR-4753-5p, hsa-miR-7847-3p, hsa-miR-6807-5p, hsa-miR-7161-5p, hsa-miR-299-3p, hsa-miR-3613-3p, hsa-miR-92a-3p, hsa-miR-3121-3p, hsa-miR-1976, hsa-miR-548c-3p, hsa-miR-4286, hsa-miR-6734-3p, hsa-miR-577, hsa-miR-5011-5p, hsa-miR-198, hsa-miR-6749-3p, hsa-miR-4697-5p, hsa-miR-6780a-3p,
hsa-miR-196b-5p, hsa-miR-219b-3p, hsa-miR-23b-3p, hsa-miR-548f-3p, hsa-miR-8055, hsa-miR-485-5p, hsa-miR-197-3p, hsa-miR-6736-3p, hsa-miR-377-3p, hsa-miR-296-5p, hsa-miR-629-5p, hsa-miR-4668-3p, hsa-miR-450a-2-3p, hsa-miR-4501, hsa-miR-514b-3p, hsa-miR-3664-3p, hsa-miR-6764-5p, hsa-miR-3646, hsa-miR-5582-3p, hsa-miR-411-5p, hsa-miR-6509-5p, hsa-miR-6802-5p, hsa-miR-33a-3p, hsa-miR-363-3p, hsa-miR-576-5p,
hsa-miR-511-3p, hsa-miR-2355-3p, hsa-miR-4772-3p, hsa-miR-877-5p, hsa-miR-670-5p, hsa-miR-20b-5p, hsa-miR-876-5p, hsa-miR-548x-3p, hsa-miR-4761-5p, hsa-miR-7111-3p, hsa-miR-3909, hsa-miR-194-5p, hsa-miR-302c-5p, hsa-miR-384, hsa-miR-6808-5p, hsa-miR-29b-1-5p, hsa-miR-665, hsa-miR-92a-1-5p, hsa-miR-548x-5p, hsa-miR-500a-5p, hsa-miR-3940-5p, hsa-miR-5009-3p, hsa-miR-548f-5p, hsa-miR-3662, hsa-miR-4279,
hsa-miR-548az-3p, hsa-miR-6516-5p, hsa-miR-5582-5p, hsa-miR-4731-5p, hsa-miR-23c, hsa-miR-646, hsa-miR-200c-3p, hsa-miR-6848-5p, hsa-miR-2276-5p, hsa-miR-6817-3p, hsa-miR-4684-5p, hsa-miR-3664-5p, hsa-miR-650, hsa-miR-7157-5p, hsa-miR-4657, hsa-miR-2054, hsa-miR-1304-5p, hsa-miR-3149, hsa-miR-1236-3p, hsa-miR-153-3p, hsa-miR-195-3p, hsa-miR-196a-5p, hsa-miR-27a-3p, hsa-miR-548h-3p, hsa-miR-148b-3p,
hsa-miR-6840-3p, hsa-miR-489-3p, hsa-miR-548e-3p, hsa-miR-4659a-3p, hsa-miR-6864-3p, hsa-miR-105-5p, hsa-miR-93-3p, hsa-miR-5690, hsa-miR-4685-3p, hsa-miR-302d-5p, hsa-miR-141-3p, hsa-miR-7110-3p, hsa-miR-302b-5p, hsa-miR-19a-3p, hsa-miR-514a-3p, hsa-miR-5692b, hsa-miR-3940-3p, hsa-miR-107, hsa-miR-5580-3p, hsa-miR-451b, hsa-miR-940, hsa-miR-6515-5p, hsa-miR-6831-5p, hsa-miR-100-5p, hsa-miR-215-5p,
hsa-miR-128-3p, hsa-miR-3973, hsa-miR-6768-3p, hsa-miR-7114-5p, hsa-miR-5088-3p, hsa-miR-4768-3p, hsa-miR-129-5p, hsa-miR-6787-3p, hsa-miR-374a-5p, hsa-miR-324-3p, hsa-miR-4659b-3p, hsa-miR-140-3p, hsa-miR-3927-3p, hsa-miR-1224-5p, hsa-miR-217-5p, hsa-miR-93-5p, hsa-miR-4740-3p, hsa-miR-3190-3p, hsa-miR-545-5p, hsa-miR-135a-5p, hsa-miR-4507, hsa-miR-6763-5p, hsa-miR-6770-5p, hsa-miR-4799-5p, hsa-miR-5004-5p,
hsa-miR-98-3p, hsa-miR-124-3p, hsa-miR-510-5p, hsa-miR-6727-3p, hsa-miR-5787, hsa-miR-6881-3p, hsa-miR-92b-3p, hsa-miR-4488, hsa-miR-4484, hsa-miR-6877-5p, hsa-miR-3615, hsa-miR-1267, hsa-let-7f-1-3p, hsa-miR-381-3p, hsa-miR-550b-3p, hsa-miR-5571-5p, hsa-miR-4716-5p, hsa-miR-5579-3p, hsa-miR-4676-3p, hsa-miR-642a-5p, hsa-miR-3924, hsa-miR-1301-3p, hsa-miR-7-5p, hsa-miR-16-2-3p, hsa-miR-490-5p,
hsa-miR-944, hsa-miR-548ac, hsa-miR-26b-5p, hsa-miR-3685, hsa-miR-520g-3p, hsa-miR-181d-5p, hsa-miR-4662a-3p, hsa-miR-452-5p, hsa-miR-548d-3p, hsa-miR-4666a-3p, hsa-miR-4712-5p, hsa-miR-1237-5p, hsa-miR-5047, hsa-miR-6810-5p, hsa-miR-6852-3p, hsa-miR-4491, hsa-miR-3612, hsa-miR-548g-5p, hsa-miR-6880-5p, hsa-miR-574-5p, hsa-miR-6890-3p, hsa-miR-221-3p, hsa-miR-548ah-3p, hsa-miR-330-3p, hsa-miR-3150a-3p,
hsa-miR-676-3p, hsa-miR-8070, hsa-miR-6884-5p, hsa-miR-4478, hsa-miR-637, hsa-miR-892c-3p, hsa-miR-548aw, hsa-miR-4310, hsa-miR-6800-3p, hsa-miR-590-5p, hsa-miR-6778-3p, hsa-let-7a-3p, hsa-miR-4768-5p, hsa-miR-5087, hsa-miR-302a-5p, hsa-miR-4784, hsa-miR-218-5p, hsa-miR-942-5p, hsa-miR-7850-5p, hsa-miR-6747-3p, hsa-miR-125b-1-3p, hsa-miR-1468-3p, hsa-miR-20a-5p, hsa-miR-3184-3p, hsa-miR-1304-3p,
hsa-miR-4307, hsa-miR-329-5p, hsa-miR-3150b-3p, hsa-miR-4748, hsa-miR-5692c, hsa-miR-4516, hsa-miR-4690-5p, hsa-miR-297, hsa-miR-101-3p, hsa-miR-4277, hsa-miR-520h, hsa-miR-512-5p, hsa-miR-548ae-3p, hsa-miR-4722-3p, hsa-miR-6893-5p, hsa-miR-192-5p, hsa-miR-6839-3p, hsa-miR-548aq-3p, hsa-miR-7853-5p, hsa-miR-1915-3p, hsa-miR-6846-5p, hsa-miR-122-3p, hsa-miR-4434, hsa-miR-4726-3p, hsa-miR-3913-3p,
hsa-miR-7977, hsa-miR-369-3p, hsa-let-7b-3p, hsa-miR-548u, hsa-miR-302c-3p, hsa-miR-770-5p, hsa-miR-4722-5p, hsa-miR-335-5p, hsa-miR-342-3p, hsa-miR-4433a-3p, hsa-miR-4326, hsa-miR-4778-3p, hsa-miR-300, hsa-miR-548am-3p, hsa-miR-675-3p, hsa-miR-6892-3p, hsa-miR-4751, hsa-miR-6760-3p, hsa-miR-1182, hsa-miR-3143, hsa-miR-548aj-5p, hsa-miR-374b-5p, hsa-miR-4263, hsa-miR-361-3p, hsa-miR-567,
hsa-miR-584-3p, hsa-miR-4699-5p, hsa-miR-6883-3p, hsa-miR-23a-3p, hsa-miR-17-5p, hsa-miR-130a-5p, hsa-miR-367-5p, hsa-miR-4505, hsa-miR-6507-3p, hsa-miR-6833-3p, hsa-miR-552-5p, hsa-miR-3667-3p, hsa-miR-134-3p, hsa-miR-6875-3p, hsa-miR-6873-3p, hsa-miR-130a-3p, hsa-miR-203a-3p, hsa-miR-1285-5p, hsa-miR-6867-5p, hsa-miR-4451, hsa-miR-6724-5p, hsa-miR-4666a-5p, hsa-miR-190a-3p, hsa-miR-548aj-3p, hsa-miR-4723-3p,
hsa-miR-519d-3p, hsa-miR-32-5p, hsa-miR-4646-3p, hsa-miR-21-5p, hsa-miR-4763-3p, hsa-miR-7156-3p, hsa-miR-483-5p, hsa-miR-126-3p, hsa-miR-3183, hsa-miR-6794-3p, hsa-miR-4469, hsa-miR-181c-5p, hsa-miR-1827, hsa-miR-4287, hsa-miR-6833-5p, hsa-miR-4692, hsa-miR-331-3p, hsa-miR-7113-3p, hsa-miR-181b-5p, hsa-miR-6773-5p, hsa-miR-181a-5p, hsa-miR-100-3p, hsa-miR-5703, hsa-miR-548z, hsa-miR-4282,
hsa-miR-6800-5p, hsa-miR-4443, hsa-miR-2110, hsa-miR-6832-5p, hsa-miR-6867-3p, hsa-miR-103a-2-5p, hsa-miR-1207-5p, hsa-miR-7160-5p, hsa-miR-128-2-5p, hsa-miR-6769b-3p, hsa-miR-3167, hsa-miR-3127-3p, hsa-miR-888-5p, hsa-miR-548bb-3p, hsa-miR-7854-3p, hsa-miR-103a-3p, hsa-miR-548ar-3p, hsa-miR-6134, hsa-miR-2681-5p, hsa-miR-3672, hsa-miR-6857-5p, hsa-miR-548a-3p, hsa-miR-302f, hsa-miR-466, hsa-miR-19b-3p,
hsa-miR-4464, hsa-miR-27b-3p, hsa-miR-4524a-3p, hsa-miR-4649-3p, hsa-miR-765, hsa-miR-5589-3p, hsa-miR-4695-5p, hsa-miR-4514, hsa-miR-6756-3p, hsa-miR-4787-3p, hsa-miR-135b-5p, hsa-miR-4432, hsa-miR-3140-3p, hsa-miR-494-3p, hsa-miR-4693-5p, hsa-miR-223-5p, hsa-miR-4639-3p

microRNA set: lymphangiogenesis (GO:0001946)
